Organism: Homo sapiens
Source: DISEASES (Jensen lab), knowledge channel; confidence from 1 to 5

Genes annotated directly (1):
- LRP5 (LDL receptor related protein 5): confidence 5, MedlinePlus

Term: osteoporosis-pseudoglioma syndrome
A syndrome characterized by congenital or infancy-onset blindness, very low bone mass, decreased trabecular bone volume, severe juvenile-onset osteoporosis and spontaneous fractures, pseudoglioma, microphthalmia that has material basis in homozygous or compound heterozygous mutation in the LRP5 gene on chromosome 11q13.
Identifier: DOID:0060849
Synonyms: ocular form of osteogenesis imperfecta; OPPG; OPS; osteogenesis imperfecta, ocular form; osteoporosis with pseudoglioma; pseudoglioma with bone fragility
Parent terms: is a autosomal recessive disease; is a osteogenesis imperfecta; is a syndrome
